# riboflavin binding

Organism: Candida albicans SC5314
Source: Gene Ontology annotations
Aspect: molecular function
Evidence codes: IEA electronic annotation

Binding to riboflavin.

Genes annotated directly (1):
- RIB4 (lumazine synthase): enables, IEA

Identifier: GO:1902444
Parent terms: is a anion binding; is a heterocyclic compound binding
